diaphragmitis
Mus musculus, Mouse Genome Informatics, Mammalian Phenotype annotations of single-gene genotypes

inflammation of the diaphragm

Identifier: MP:0013467
Synonyms: diaphragm inflammation; phrenitis
Parent terms: is a increased inflammatory response; is a abnormal muscle physiology

Genes whose perturbation gives this phenotype (2):
- Tgfb1 (transforming growth factor, beta 1): Tgfb1<tm1Doe>/Tgfb1<tm1Doe> PMID:1436033
- Dmd (dystrophin, muscular dystrophy): Dmd<mdx>/Y PMID:17889902
